Punctate inner choroidopathy
Homo sapiens, DisGeNET, all sources

UMLS: C0730321
Class: Disease or Syndrome

Score below 0.1, mostly text-mined (14):
AKT1, F2RL1, GABPA, IBSP, IL10, MYP2, NFE2L2, PLXNA2, PTGS2, TNF, VEGFA, NR1I2, TRPA1, SLC52A1
